Organism: Xenopus laevis
Source: Gene Ontology annotations
Aspect: molecular function
Evidence codes: IEA electronic annotation

Genes annotated directly: enables, IEA (14):
aadac.L, aadac.S, aadacl4.S, lipc.S, lipg.S, lipi.L, lipi.S, lpl.L, lpl.S, nceh1.L, nceh1.S, pla2g4f.L, pnliprp1.S, pnliprp2.L

Further genes annotated to more specific terms (81):
abhd2.S abhd10.L pla2g12a.S pla2g12b.S pla2g6.S pnpla2.L prdx6.S mgll.L abhd3.L ovca2.S ache.L enpp2.L lars1.L pnpla6.L vars1.S pgls.L dtd1.L h6pd.S pgls.S jade3.S pla2g6.L h6pd.L ache.S abhd1.S pla2g12b.L
abhd3.S siae.S vars2.L ovca2.L aoah.L iars1.S abhd1 pla2g2e.S pla2g1bl.L notum.S abhd12.S pafah1b2.L bche.L ldah.L pafah1b3.S ptrhd1.L pafah1b2.S cel.L pafah2.L pla2g1b.L abhd6.L enpp2.S iars2.L mrpl58.S siae.L
rgn.L pla2g4a.L dtd2.L ndst1.S lipe.S pon2.L pon2.S ptrh2.L pafah1b3.L daglb.L prdx6.L daglb.S cel.2.L cel.S macrod2.S notum.L abhd12.L aarsd1.L ppme1.S mrpl58.L lars2.L pnpla2.S pnpla1.S pnpla3.L abhd6.S
pla2g7.L lipe.L cel.2.S iars1.L dph7.L pnpla4.L

GO term: carboxylic ester hydrolase activity
Catalysis of the hydrolysis of a carboxylic ester bond.
Identifier: GO:0052689
Parent terms: is a hydrolase activity, acting on ester bonds
Child terms with annotated genes: aminoacyl-tRNA deacylase activity (10); 1-alkyl-2-acetylglycerophosphocholine esterase activity (6); peptidyl-tRNA hydrolase activity (4); arylesterase activity (2); cholinesterase activity (3); gluconolactonase activity (2); A2-type glycerophospholipase activity (16); sterol ester esterase activity (5); triacylglycerol lipase activity (18); 6-phosphogluconolactonase activity (4); short-chain carboxylesterase activity (7); monoacylglycerol lipase activity (8); acetylalkylglycerol acetylhydrolase activity (2); retinyl-palmitate esterase activity (1); acyloxyacyl hydrolase activity (1); protein methylesterase activity (1); O-acetyl-ADP-ribose deacetylase activity (1); diphthine methylesterase activity (1); heparan sulfate N-deacetylase activity (1); mycophenolic acid acyl-glucuronide esterase activity (1); carboxylesterase activity (2); A1-type glycerophospholipase activity (10); palmitoleyl hydrolase activity (2)
